Canavalia gladiata: curated Gene Ontology annotations
Source: UniProt-GOA
Evidence codes: IDA direct assay

monosaccharide binding (molecular function, GO:0048029)
- P14894 (Concanavalin-A): enables, IDA PMID:15935326

negative regulation of DNA-templated transcription (biological process, GO:0045892)
- P14894: involved in, IDA PMID:15935326

positive regulation of mitotic nuclear division (biological process, GO:0045840)
- P14894: involved in, IDA PMID:15935326
